GNG10
Homo sapiens, Harmonizome dataset Pathway Commons Protein-Protein Interactions

guanine nucleotide binding protein (G protein), gamma 10.  (NCBI Entrez Gene Database, 2790)

Link: http://www.ncbi.nlm.nih.gov/gene/2790
Set type: interacting protein
Association: protein-protein associations from low-throughput or high-throughput protein-protein interaction data
Measurement: association by data aggregation

Genes (186):
SOS1, BAIAP2, PDPK1, CPSF6, GNB3, IGKV1-5, WNT5B, WASF1, ZMYM2, FCGR3A, GPSM1, TEC, FZD9, GNG13, MYO18A, PLCG2, ABI1, RHO, FGF7, FGFR4, CACNA1B, KCNJ3, GRB2, GRK3, TXK,
WNT8A, GNG11, LRP6, NCKAP1, GNGT2, WASF3, KCNJ5, ITPR3, VAV3, WNT7A, CYFIP2, FGF6, CD3G, WNT10B, RRH, PLCG1, GCG, FZD1, GRK1, FGF18, LAT, LCP2, BCR, PTK2B, ITPR1,
CACNA1E, TRIM24, RAC1, RGR, CACNB2, WASF2, FGF16, GARNL3, CACNA1C, PIK3CG, OPN1SW, WNT6, FGF22, CEP43, IGKV4-1, AKT1, OPN3, IGLC6, BTK, RHOA, SYK, ADCY2, CD28, GAB1, FGFR1,
CACNA2D2, GRK7, GNB1, FGFR1OP2, VAV1, IGHG2, GRK5, WNT10A, OPN1LW, FGF3, OPN5, LCK, CUX1, LRP5, IGHG3, ADRA2C, OPN1MW, KLB, ADCY5, GNG8, FCGR2A, ABI2, FGF19, FZD8, IGLC1,
WNT8B, CNTRL, LAT2, PIK3CD, ADCY6, PLCB4, FZD3, GNG12, FGF8, WNT3, FGF20, FGF23, FZD4, CD86, GNG7, PDC, WNT7B, FZD6, GNB4, SHC1, NME2, FCGR1A, VAV2, FZD2, FGF9,
WNT9A, IGHG1, WNT4, IGLC2, WNT9B, GNG5, CACNB3, RAP1GAP, FGF17, KL, IGLC3, FZD10, GAB2, GRAP2, FGF10, GNG4, KCNJ9, FGF4, GRK4, ITPR2, CACNA1A, GPSM2, GCGR, PLCB1, FGF1,
FGFR2, WNT2, GRK2, WNT5A, ADRA2A, FYN, PIK3CA, WNT16, GNGT1, LRRFIP1, GRK6, PLCB2, FZD7, CD247, IGKC, WNT1, GNG3, FGF2, AKT2, GNG2, WNT11, FGF5, CD80, FZD5, ITK,
WNT2B, KCNJ6, BRK1, GNB2, PIK3CB, WNT3A, FGFR3, CACNA1D, IGHG4, AKT3, PLCB3
